Disease: Achondrogenesis type 1B
Species: Homo sapiens
Database: Orphanet rare diseases and associated genes
Description: A rare, lethal type of achondrogenesis characterized by severe micromelia with very short fingers and toes, a flat face, a short neck, thickened soft tissue around the neck, hypoplasia of the thorax, protuberant abdomen, a hydropic fetal appearance and distinctive histological features of the cartilage.
Identifier: ORPHA:93298
Parent terms: is a Achondrogenesis; is a Sulfation-related bone disorder

Associated genes (1):
- SLC26A2 (solute carrier family 26 member 2): disease-causing germline mutation(s), PMID:20301689
